Organism: Danio rerio
Source: Alliance of Genome Resources disease annotations
Evidence codes: IEA electronic annotation

Associated genes (22):
- akt2 (AKT serine/threonine kinase 2): implicated via orthology, IEA based on AKT2 (Hsa)
- agtr2 (angiotensin II receptor, type 2): implicated via orthology, IEA based on AGTR2 (Hsa)
- prl2 (prolactin 2): marker via orthology, IEA based on PRL (Hsa)
- grin2bb (glutamate ionotropic receptor NMDA type subunit 2B b): marker via orthology, IEA based on Grin2b (Rno)
- epob (erythropoietin b): marker via orthology, IEA based on EPO (Hsa)
- hnf4a (hepatocyte nuclear factor 4, alpha): implicated via orthology, IEA based on HNF4A (Hsa)
- si:zfos-411a11.2 (si:zfos-411a11.2): implicated via orthology, IEA based on CYP2C9 (Hsa)
- ppp1r3ab (protein phosphatase 1, regulatory subunit 3Ab): implicated via orthology, IEA based on PPP1R3A (Hsa)
- ppp1r3aa (protein phosphatase 1, regulatory subunit 3Aa): implicated via orthology, IEA based on PPP1R3A (Hsa)
- th (tyrosine hydroxylase): marker via orthology, IEA based on Th (Rno)
- ctns (cystinosin, lysosomal cystine transporter): implicated via orthology, IEA based on ERS1 (Sce)
- gck (glucokinase (hexokinase 4)): implicated via orthology, IEA based on GCK (Hsa)
- glud1b (glutamate dehydrogenase 1b): implicated via orthology, IEA based on GLUD1 (Hsa)
- grin2ba (glutamate ionotropic receptor NMDA type subunit 2B a): marker via orthology, IEA based on Grin2b (Rno)
- cyp2y3 (cytochrome P450, family 2, subfamily Y, polypeptide 3): implicated via orthology, IEA based on CYP2C9 (Hsa)
- ucp3 (uncoupling protein 3): implicated via orthology, IEA based on UCP3 (Hsa)
- cdk7 (cyclin dependent kinase 7): implicated via orthology, IEA based on KIN28 (Sce)
- epoa (erythropoietin a): marker via orthology, IEA based on EPO (Hsa)
- abcc8b (ATP binding cassette subfamily C member 8b): implicated via orthology, IEA based on Abcc8 (Rno)
- prl (prolactin): marker via orthology, IEA based on PRL (Hsa)
- glud1a (glutamate dehydrogenase 1a): implicated via orthology, IEA based on GLUD1 (Hsa)
- crhb (corticotropin releasing hormone b): implicated via orthology, IEA based on Crh (Rno)

Further genes annotated to more specific terms (18):
cpt1aa, slc16a1b, slc25a36b, cpt1a2a, cpt1a2b, tbx19, slc25a33, cpt1ab, insra, hk1, hmgcs1, slc25a36a, slc16a1a, abcc8, insrb, hk2, kcnj11, hadh

Disease: hypoglycemia
A glucose metabolism disease that is characterized by abnormally low levels of blood glucose.
Identifier: DOID:9993
Synonyms: Fasting Hypoglycemia; hypoglycaemia; Postabsorptive Hypoglycemia; Postprandial Hypoglycemia; Reactive Hypoglycemia
Parent terms: is a endocrine pancreas disease; is a glucose metabolism disease
Child terms with annotated genes: adrenocorticotropic hormone deficiency (1); HMG-CoA synthase 2 deficiency (1); carnitine palmitoyltransferase I deficiency (4); leucine-sensitive hypoglycemia of infancy (2); hypoinsulinemic hypoglycemia with hemihypertrophy (1); hyperinsulinemic hypoglycemia (17)
